GO term: Noc4p-Nop14p complex
Species: Macaca mulatta
Database: Gene Ontology annotations
Description: A heterodimer associated with precursors of the eukaryotic small ribosomal subunit, including the 90S preribosome; involved in small subunit biogenesis.
Identifier: GO:0030692
Synonyms: Nop7 complex; Nop7 subcomplex
Parent terms: is a Noc complex; part of 90S preribosome; part of preribosome, small subunit precursor
Aspect: cellular component
Evidence codes: IBA biological aspect of ancestor

Genes annotated directly (2):
- NOC4L (nucleolar complex associated 4 homolog): part of, IBA
- NOP14 (NOP14 nucleolar protein): part of, IBA
